Set: IL16
Organism: Homo sapiens
Source: Harmonizome dataset MSigDB Cancer Gene Co-expression Modules
Set type: co-expressed gene
Association: gene-gene associations by co-expression of genes across collections of microarray samples
Measurement: gene expression by microarray or RNA-seq
interleukin 16. The protein encoded by this gene is a pleiotropic cytokine that functions as a chemoattractant, a modulator of T cell activation, and an inhibitor of HIV replication. The signaling process of this cytokine is mediated by CD4. The product of this gene undergoes proteolytic processing, which is found to yield two functional proteins. The cytokine function is exclusively attributed to the secreted C-terminal peptide, while the N-terminal product may play a role in cell cycle control. Caspase 3 is reported to be involved in the proteolytic processing of this protein. Alternate splicing results in multiple transcript variants. [provided by RefSeq, Feb 2010] (NCBI Entrez Gene Database, 3603)
Link: http://www.broadinstitute.org/gsea/msigdb/cards/MORF_IL16

Genes (241):
ABCB1, ABCB10, ABCC8, ABO, ADAM20, ADAMTSL3, ADCY3, AFF2, AMMECR1, AMOT, AOC4P, AQP7, ARFGEF2, ARL3, ASB4, ATF2, ATP10B, ATP6V0A2, ATP8B1, ATXN3, BARX2, BCL2L11, BICD1, BMP10, BNIP1,
BRCA1, BRINP3, C1orf216, CACNA2D1, CADM4, CAMK4, CASP10, CCL16, CCR3, CDC73, CDYL, CELA2B, CEP162, CFH, CLCN3, COL19A1, COL8A1, COLGALT2, COQ7, COX6A2, CPB2, CPEB3, CRHR1, CTRL, CXCL5,
CYP11A1, CYP2D6, CYP2E1, CYP4F2, DBT, DGCR5, DKFZP434C153, DNAJC16, DRC3, EDIL3, ELAVL2, EN2, EPHB2, ERC1, ERCC4, ESR1, EXOC4, FAM13A, FAM153B, FAS, FBXL4, FGF18, FIG4, FNTB, FOSL1,
FRYL, FSHR, FZD5, GABRB2, GCM1, GHRHR, GJB5, GLE1, GNG4, GPATCH8, GPLD1, GPR15, GPR171, GPR18, GPR19, GRIK1, GRIK5, GUCY2C, GUCY2F, H3C6, HCRTR2, HNF1A, HOXD4, HTR1E, IGKV7-3,
IL11RA, IL13, IL16, IL5, IPO9, ITIH1, ITIH3, JADE3, JRK, JRKL, KCNA5, KDR, KLHL18, KLRC4, KNG1, KRR1, KRT2, KRT33A, KRT34, KRT86, LORICRIN, LPGAT1, LTBP4, LY9, MAGEA8,
MAGEA9, MC5R, MDM2, MFN1, MLLT10, MON2, MSH3, MSL3, MUC8, NF1, NFAT5, NHEJ1, NMT2, NOS2, NPFF, NR1I2, NR2C1, NR3C2, NRP2, NRTN, NTNG2, NXPE3, OPLAH, OPRL1, OR2B6,
P2RY10, PART1, PAX6, PAX9, PAXIP1, PCM1, PDE6A, PGM3, PHF10, PHLDB1, PHOX2B, PIK3C2A, PIK3CB, PLEKHB1, PLPPR4, POFUT2, POLR1HASP, POLR2K, POLR3F, POU6F1, POU6F2, PPP1R1A, PPP2R5B, PRIM2, PRKCA,
PSG1, PTEN, PTPRB, PVR, R3HCC1L, RAD51D, RAP2C, RB1CC1, RBMXL1, RORB, RPS6KA5, RREB1, RUNX2, RXRG, RYR3, SERPINA4, SGCD, SGPL1, SIM2, SLC15A1, SLC18A1, SLC22A6, SLC2A1, SLC33A1, SLC46A3,
SLC4A3, SLC4A8, SLC6A11, SLC6A2, SPA17, SPAG11B, SPATA2, SULT2B1, SULT4A1, SUPT3H, SURF2, SYT5, TANC2, TBC1D22A, TBX19, TBX5, TBXT, TENM4, TFDP2, TMEM11, TMEM26, TPD52, TRIM24, TSPAN2, TSSK2,
UBE4B, WBP4, ZBTB14, ZBTB22, ZBTB33, ZBTB40, ZNF133, ZNF134, ZNF141, ZNF157, ZNF200, ZNF202, ZNF266, ZNF33B, ZNF500, ZP2
